Curated Gene Ontology annotations of one organism
Evidence codes: EXP inferred from experiment; IDA direct assay; IPI physical interaction; ISS sequence or structural similarity

carotenoid biosynthetic process (biological process, GO:0016117)
- PDS1 (15-cis-phytoene desaturase, chloroplastic/chromoplastic): involved in, IDA PMID:8653112; involved in, IDA PMID:29176862

defense response to virus (biological process, GO:0051607)
- C0HM45 (Mannose-specific lectin): involved in, IDA PMID:7481093; involved in, IDA PMID:1645507

response to virus (biological process, GO:0009615)
- C0HM45: involved in, IDA PMID:1645507

4-coumarate-CoA ligase activity (molecular function, GO:0016207)
- 4CL1 (4-coumarate-CoA ligase 1): enables, ISS
- 4CL2 (4-coumarate-CoA ligase 2): enables, ISS

D-mannose binding (molecular function, GO:0005537)
- C0HM45: enables, IDA PMID:10388566; enables, IDA PMID:1645507; enables, IDA PMID:2350177

phenylalanine ammonia-lyase activity (molecular function, GO:0045548)
- PAL2 (Phenylalanine ammonia-lyase 2): enables, ISS
- PAL1 (Phenylalanine ammonia-lyase 1): enables, ISS

phytoene dehydrogenase activity (molecular function, GO:0016166)
- PDS1: enables, IDA PMID:29176862; enables, IDA PMID:8653112

protein homodimerization activity (molecular function, GO:0042803)
- C0HM45: enables, IPI with UniProtKB:C0HM45 PMID:10388566

trans-cinnamate 4-monooxygenase activity (molecular function, GO:0016710)
- C4H (Trans-cinnamate 4-monooxygenase): enables, ISS

chloroplast (cellular component, GO:0009507)
- PDS1: located in, IDA PMID:9288918

chromoplast (cellular component, GO:0009509)
- PDS1: located in, IDA PMID:29176862; located in, IDA PMID:8653112; located in, IDA PMID:9288918

chromosome (cellular component, GO:0005694)
- P80553 (Histone H3): located in, ISS

cytoplasm (cellular component, GO:0005737)
- PAL2: located in, ISS
- PAL1: located in, ISS

extracellular region (cellular component, GO:0005576)
- C0HM45: located in, IDA PMID:10388566

membrane (cellular component, GO:0016020)
- PDS1: located in, EXP PMID:8653112

nucleus (cellular component, GO:0005634)
- P80553: located in, ISS

Organism: Narcissus pseudonarcissus
